PMC10103842-DataSheet4.xlsx-TR-57 GO UP-Transcripts Used
Homo sapiens, Enrichr library Rummagene signatures

Study: PMC10103842
Set type: gene sets mined from supplementary tables of open-access papers
Resource: https://rummagene.com/

Labelled up (984):
ABCC3, ABCF2, ABCF2-H2BK1, ABI3BP, ABLIM3, ABRAXAS1, ACAD11, ACP6, ACTL6A, ADAMTS6, ADAMTSL4, ADAR, ADAT1, ADAT2, ADGRG2, ADI1, ADM2, AFDN, AGAP1, AGFG1, AGO3, AHCTF1, AHCY, AHCYL1, AIG1,
AJUBA, AK2, AK6, AKNA, AKR1C1, AKR1C2, AKR1C3, AKR1C4, AKTIP, ALDH3A2, ALKBH3, ALPK1, AMZ2, ANAPC1, ANAPC16, ANAPC4, ANKHD1, ANKHD1-EIF4EBP3, ANKMY1, ANKRA2, ANKRD11, ANKRD12, ANKRD42, ANKZF1, ANO6,
ANXA1, ANXA4, AP1AR, AP1S1, APP, APPBP2, ARHGAP26, ARHGAP5, ARHGEF2, ARID4B, ARIH2, ARMCX6, ASCC1, ASCC3, ASNS, ASS1, ATG12, ATM, ATMIN, ATOSA, ATP1B3, ATP5F1C, ATP5F1E, ATP5F1EP2, ATRN,
ATXN1, ATXN10, ATXN3, ATXN7, AZI2, B4GALT4, B4GALT7, BBS5, BCAT1, BCL2L2, BDH2, BEND7, BEST1, BIN3, BIRC2, BIVM, BLTP2, BLTP3B, BNIP3L, BRAF, BRAP, BRD10, BRD2, BRWD1, BTAF1,
BTF3L4, C2CD2, CAAP1, CALCOCO2, CALM2, CAMKK1, CAMSAP2, CAPN2, CAPRIN2, CARF, CARS1, CASK, CASP2, CBLB, CBS, CCDC124, CCDC169, CCDC174, CCDC25, CCDC59, CCDC66, CCDC90B, CCNG1, CCNH, CCPG1,
CCSER2, CD55, CD63, CDC37L1, CDC42BPA, CDC42SE2, CDH13, CDK16, CDK19, CDK5RAP3, CDK6, CEACAM19, CENPU, CEP152, CEP57L1, CEP70, CEP83, CEP95, CFAP263, CFAP69, CHAMP1, CHD1, CHD1L, CHD9, CHMP2A,
CHMP3, CHMP5, CLASP2, CLCN5, CLDND1, CLIP1, CLK1, CLK4, CLPTM1, CMIP, CMSS1, CMTR2, CNOT1, COA8, COBLL1, COG1, COL6A3, COPA, COPS5, CORO1C, CPEB4, CPNE2, CPNE7, CRAMP1, CRCP,
CREBRF, CSAD, CSMD1, CSNK1A1, CSNK1E, CSNK2A1, CSNK2A3, CTAGE1, CTAGE15, CTAGE4, CTAGE6, CTAGE8, CTAGE9, CTBS, CTC1, CTDSPL2, CTSD, CUL9, CWF19L1, CXCL1, CXCL2, CXCL3, CYFIP2, CYLD, CYP2R1,
DCLRE1A, DCLRE1C, DCTN4, DCUN1D4, DDIAS, DDIT3, DDRGK1, DDX10, DDX18, DEK, DENND4A, DGKE, DHFR, DHFR2, DIAPH2, DKC1, DLX1, DMTF1, DMXL1, DNAH14, DNAJC8, DOCK5, DOCK6, DRAM2, DRC4,
DRC8, DTWD1, DUS4L, DUSP12, DUSP6, DYM, DYNC1LI2, DYNC2I1, DYNC2LI1, DZIP3, E2F5, EEF1A2, EEF2KMT, EEIG1, EIF1, EIF2B1, EIF3C, EIF3CL, EIF3J, EIF3M, EIF4A1, EIF4G2, EIF4G3, ELAPOR2, ELMOD1,
ELOB, ELP2, ELP3, EMC2, ENOPH1, ENPP2, ENTPD4, ERAP1, ERFE, ERI1, ERRFI1, ETF1, EXOC1, EXOC3, EXOG, EXOSC8, FADS3, FAF1, FAM107B, FAM135A, FAM149B1, FAM193A, FAM204A, FAM228B, FAM76B,
FAM86B1, FAM86B2, FAR1, FASTKD3, FBL, FBXL13, FBXO25, FBXO4, FBXW8, FLNB, FLRT1, FMN2, FMR1, FNBP4, FNDC3B, FRA10AC1, FRMD4B, FTH1, FYN, FYRD1, FYTTD1, G6PD, GCFC2, GCLC, GDAP2,
GDF15, GEMIN4, GFPT1, GK5, GLG1, GLRX, GNL2, GOLGB1, GOLM2, GOLT1B, GON4L, GOSR1, GPC1, GPCPD1, GPHRA, GPHRB, GPR108, GPT2, GTF2H1, GTF2H3, GTF3A, GTPBP10, GTPBP2, GUF1, HACE1,
HAUS3, HERPUD1, HIPK2, HLCS, HMGN1, HP1BP3, HPS5, HSD17B12, HSD17B4, HTRA1, HTRA3, HYOU1, IARS1, ICA1L, ICE2, IDE, IDH1, IFRD1, IFT38, IFT52, IFT57, IFT74, IGF2BP2, IGSF8, IK,
IL13RA1, IL1RAP, IL20RB, IL33R, IL6ST, IMPACT, INSR, INTS10, INTS2, INTS3, INTS6, INTS7, INTU, IPO4, IPO9, IREB2, ISCU, ITGA5, ITSN2, JADE3, JDP2, KANSL1, KARS1, KATNBL1, KCMF1,
KCNG1, KCNMA1, KDM1B, KDM3A, KDM4C, KDM5A, KHDC4, KIAA0319L, KIAA1958, KIF1B, KIZ, KLF16, KLF3, KLF4, KLF7, KLHL12, KLHL2, KLHL29, KLHL5, KMT5B, KRR1, L3HYPDH, LAMC1, LAMTOR3, LANCL1,
LARP1, LARP6, LDAH, LEMD2, LETMD1, LIAS, LMO4, LONP1, LRRC27, LRRC37A, LRRC37A2, LRRC37A3, LRRC37B, LRRC49, LRRC8D, LTA4H, LTB4R, LUC7L2, LZTFL1, MAML3, MAP2K5, MAP7D3, MARCHF1, MARCHF5, MARF1,
MARK3, MARS1, MAT2A, MBNL2, MCMBP, MDC1, MDM2, MEPCE, METTL15, METTL15P1, METTL22, METTL5, MFF, MGST1, MIA2, MINDY4, MKLN1, MKNK2, MKRN1, MKRN4P, MLXIP, MME, MMP2, MNAT1, MON2,
MORC4, MPHOSPH9, MRPL10, MRPL3, MRPL32, MRPL42, MSH5, MSTO1, MTA2, MTHFD1L, MTHFD2, MTHFSD, MTIF3, MTMR4, MTR, MTREX, MTRR, MXD1, MXI1, MYO1B, MYO9A, N4BP1, N4BP2L2, NAA25, NAA30,
NAE1, NAP1L1, NAPB, NARS2, NAV2, NBN, NBR1, NCAM1, NCAM2, NCOA1, NCOA3, NCOR1, NDUFAF7, NEBL, NECAP1, NEK1, NEMP1, NFE2L1, NFXL1, NHSL1, NIFK, NKTR, NNT, NOL7, NOL8,
NOMO1, NOMO2, NOMO3, NOP14, NOP53, NPEPPS, NPLOC4, NQO1, NQO2, NRCAM, NSD3, NSMAF, NT5C3A, NUCB1, NUCB2, NUPR1, OARD1, OCRL, ODC1, OGA, OGT, OLA1, ORC6, OSBPL6, OSBPL8,
OSER1, OTUD4, OXCT1, OXNAD1, PABPC1, PABPC1L, PABPC3, PAIP1, PALS2, PAM16, PAPOLA, PARP6, PARP8, PAWR, PAXBP1, PCDH1, PCGF5, PCK2, PCM1, PCMTD2, PCNP, PCNX2, PCYOX1L, PDCD4, PDCD5,
PDE8A, PDK1, PDLIM3, PDPK1, PDPK2P, PDZD8, PEMT, PER1, PES1, PEX1, PFDN4, PGAP1, PGAP2, PHACTR4, PHC3, PHF10, PHF21A, PHGDH, PHIP, PHKB, PHYKPL, PIAS2, PIGA, PIGL, PIK3R1,
PITPNA, PITPNC1, PITX1, PJA2, PKD1, PKN1, PMS2, PNN, POLI, POLR3C, POU6F1, PPFIA1, PPIL3, PPM1K, PPP1R15A, PPP1R26, PPP2R5E, PPP5C, PPRC1, PPWD1, PRCC, PRDX6, PRELID3B, PRKAG1, PRKD3,
PRMT5, PRPF38A, PRPF40A, PRRC1, PSAP, PSAT1, PSMA3, PSMG1, PTBP3, PTER, PTGR2, PTP4A2, PTPDC1, PTPN12, PTPN13, PTPN4, PTPRF, PTPRG, PTPRM, PUS7L, PWP1, PXK, PYGB, PYGO1, R3HDM1,
R3HDM2, RAB3GAP1, RAB3IP, RABL2A, RABL2B, RAD17, RAI14, RALGAPA1, RALGAPB, RANBP17, RAP1GDS1, RASSF8, RBBP6, RBCK1, RBM48, RBM5, RBM6, RC3H2, RCN1, RCOR3, RELN, RETSAT, REV1, RFC5, RFFL,
RHBDD1, RHEB, RHNO1, RILPL1, RIOK3, RIOX2, RIPK2, RMP64, RNASEH2B, RNF103-CHMP3, RNF114, RNF115, RNF146, RNF19A, RNF2, RNF217, RNF24, RNF41, RNF6, RNF7, RNMT, RNPEP, ROBO3, RPAP2, RPE,
RPEL1, RPF2, RPGR, RPL13A, RPL17, RPL22L1, RPL29, RPL32, RPL4, RPRD1A, RPS12, RPS27, RPS28, RPS6, RRAS2, RRM1, RRP7A, RRP7BP, RSF1, RSKR, RTCA, RTRAF, RUFY1, RWDD2B, SAFB2,
SARS1, SATB1, SBNO1, SCAF11, SCAF8, SCFD1, SDAD1, SDCCAG8, SDHC, SEC22C, SEC24D, SEC61A1, SEL1L3, SENP1, SENP3, SENP5, SENP6, SEPSECS, SET, SETD4, SETD5, SETSIP, SF3A2, SF3B1, SFSWAP,
SH3BP2, SH3KBP1, SHC1, SHMT2, SHPRH, SIL1, SINHCAF, SKA1, SKIC3, SKIC8, SKIL, SLC12A6, SLC25A28, SLC25A36, SLC25A37, SLC25A46, SLC35E2A, SLC35E2B, SLC38A1, SLC38A2, SLC41A1, SLC6A6, SLC6A9, SLC7A11, SLC7A2,
SLFN5, SLTM, SMAD4, SMAP1, SMARCC1, SMG1, SMG7, SMIM15, SMOX, SMURF2, SNRPA1, SNX17, SNX2, SNX8, SORBS2, SPAG9, SPIDR, SPIRE1, SPPL3, SPRY4, SPTLC1, SQSTM1, SRGAP1, SRP68, SRP9,
SSR2, ST13, ST13P4, ST13P5, STARD7, STAT3, STEAP2, STIM1, STK24, STK36, STN1, STRN, STX16, STX18, STYXL1, SUB1, SUPT3H, SUPT6H, SYT7, TAB2, TAB3, TADA2B, TAF1A, TAF4, TAMM41,
TANC2, TARBP1, TARS1, TASOR, TATDN1, TATDN3, TAX1BP1, TBC1D15, TBC1D5, TBC1D8, TCEA1, TCF12, TCP1, TEAD1, TENT4B, TFCP2, TFDP2, TFG, THEM4, THOC1, THOC2, THRAP3, THUMPD2, TIMM17A, TIMM23,
TIMM23B, TIMM44, TIMP1, TIPARP, TMBIM6, TMEM116, TMEM126B, TMEM150A, TMEM165, TMEM182, TMEM183A, TMEM183BP, TMEM184B, TMEM192, TMEM254, TMEM267, TMF1, TMX3, TOM1L1, TOP2B, TOX4, TP53BP1, TP53BP2, TPD52, TPD52L1,
TPR, TPT1, TPT1P8, TPTEP2-CSNK1E, TRA2A, TRAPPC13, TRAPPC8, TRIB3, TRIM25, TRIM27, TRIM39, TRIM8, TRIO, TRPM4, TRPM7, TSC22D3, TSEN15, TSHZ1, TTC17, TTF2, TUBE1, TUG1, TUT4, TVP23B, TVP23C,
TVP23C-CDRT4, TWF1, TXNRD1, U2AF1L4, U2SURP, UACA, UBA3, UBA6, UBAP1, UBE2D2, UBE2G2, UBE2K, UBE2Z, UBE3A, UBN1, UBR5, UBXN6, UFSP2, UGGT1, UIMC1, UNC5B, UPP1, UQCRH, UQCRHL, URI1,
USE1, USP13, USP25, USP3, USP36, USP4, USP48, USP8, UTP6, VEGFA, VHL, VPS13A, VPS13C, VPS26B, VPS28, VPS37A, VPS41, VTI1A, WAC, WARS1, WASF1, WASHC4, WDFY2, WDPCP, WDR27,
WDR33, WDR35, WDR41, WDR45, WDR45B, WEE1, WSB1, WWP2, XBP1, XPO1, XPO5, XPO6, XPOT, YARS1, YPEL5, YTHDF3, YWHAE, YY1, YY1AP1, ZBTB21, ZBTB25, ZBTB37, ZBTB38, ZBTB44, ZC3H14,
ZC3H8, ZCCHC7, ZDHHC17, ZEB1, ZFAND1, ZFC3H1, ZFHX3, ZHX3, ZMYM2, ZMYM5, ZMYM6, ZNF182, ZNF23, ZNF274, ZNF277, ZNF292, ZNF322, ZNF326, ZNF639, ZNF655, ZNF664, ZNF706, ZNF768, ZNF770, ZNF800,
ZNG1A, ZNG1B, ZNG1C, ZNG1E, ZNG1F, ZPR1, ZRANB2, ZRANB3, ZZZ3
